Organism: Homo sapiens
Source: TransmiR v3, ChIP-seq

Level 1: binding at a predicted promoter (12):
- hsa-mir-4441
- hsa-mir-4440
- hsa-mir-12136
- hsa-mir-153-1
- hsa-mir-1302-10
- hsa-mir-7-3
- hsa-mir-4793
- hsa-mir-6859-2
- hsa-mir-7161
- hsa-mir-2467
- hsa-mir-626
- hsa-mir-486-1

Level 2: binding at a promoter supported by high-throughput data (4):
hsa-mir-1253 hsa-mir-3680-1 hsa-mir-4485 hsa-mir-6859-3

Transcription factor: SATB2 (SATB homeobox 2)
